Organism: Canis lupus familiaris
Source: Gene Ontology annotations
Aspect: biological process
Evidence codes: IEA electronic annotation; ISS sequence or structural similarity

Genes annotated directly (1):
- TSPO2 (translocator protein 2): involved in, ISS (has input 5-ammoniolevulinate; occurs in erythrocyte); IEA

GO term: 5-aminolevulinic acid import across plasma membrane
The directed movement of 5-aminolevulinic acid from outside of a cell, across the plasma membrane and into the cytosol.
Identifier: GO:0140484
Parent terms: is a monocarboxylic acid transport; is a nitrogen compound transport; is a amino acid import across plasma membrane; is a carboxylic acid transmembrane transport
